GO0010976 positive regulation of neuron projection development
Rattus norvegicus, miEAA, miRWalk GO mature

microRNAs (4):
- rno-miR-214-3p
- rno-miR-29b-3p
- rno-miR-494-3p
- rno-miR-124-3p
